Organism: Homo sapiens
Source: Harmonizome dataset DISEASES Text-mining Gene-Disease Association Evidence Scores
Set type: disease
Association: gene-disease associations from automated text-mining of biomedical literature
Measurement: association by text-mining

Genes (90):
STING1, CASK, P2RX2, MEOX2, KLHL24, UPK3A, PIP5K1C, CHRM3, P2RX3, HPSE2, PNOC, TAC1, PURA, CIAPIN1, TRPV1, LRIG2, TES, SLC18A3, NGF, CST3, CCDC34, SIRPA, BCR, GIPC1, CALB1,
TAC3, OPRL1, SNAP25, P2RX1, AVP, STIL, NMB, ADCYAP1, ASPSCR1, NTF3, GJC1, TACR3, COL6A1, IGHMBP2, KLK3, GJA1, TACR2, PIDD1, S100A11, NEUROD1, ELP1, CYS1, NOL3, OR6B2, MPZ,
GAL, BDNF, ASNS, ZNF77, KLHL27, LPP, FGF2, SNAP23, GBE1, SLC1A5, SIK1, CALCA, RDH11, PDE5A, FBXL20, NT5C, TNFRSF14, TACR1, FXYD5, VIP, BCHE, LAX1, PARK7, VASP, ADO,
NPY, PTHLH, PTGIR, TAGLN, P2RX7, PLP1, LGALS4, ELN, TGFB1, WDFY2, NPS, CALD1, PGRMC1, MYH11, HSPG2

Gene set: neurogenic bladder
